mam (mastermind)
Drosophila melanogaster, GTRD 18.06

Method: at least one ChIP-seq meta-cluster of the factor in the promoter, -1000 to +100 bp from the transcription start site

Bound genes (1426):
14-3-3zeta 140up AANATL7 Abp1 Ac13E Ac78C Acbp1 Acn ACOX1 Acsf2 Act5C Acyp2 Ada3 Adck1 Adk2 Aef1 Afti alc Alg3 Alh alien alphaCOP Als2 amon AMPdeam
amrt Amun anox AP-1mu AP-2alpha aph-1 aPKC app APP-BP1 aralar1 ArfGAP3 Arglu1 ArgRS Arl1 Arl5 Arp3 Arp5 Ars2 Art3 Asph ASPP asRNA:CR42254 asRNA:CR43257 asRNA:CR43470 asRNA:CR43481
asRNA:CR43964 asRNA:CR44031 asRNA:CR44169 asRNA:CR44390 asRNA:CR44429 asRNA:CR44512 asRNA:CR44892 asRNA:CR44960 asRNA:CR45008 asRNA:CR45108 asRNA:CR45612 asRNA:CR45804 asRNA:CR45908 asRNA:CR45928 asRNA:CR45999 asRNA:CR46005 Atat Atf3 Atg17 Atg18a Atg2 Atg8a Atpalpha ATPsynE B52
ball Bap60 barc bark bbx BCAS2 Bdp1 BEAF-32 Bem46 ben Bet3 beta-PheRS betaggt-I betaTub56D Bgb bgcn bic bigmax blw Boot bowl brat Brf brm Brms1
brun brwl Btk Bub3 Bug22 Bulli bves bys c(3)G C1GalTA C3G cact Caf1-180 CAH3 caly cana CAP Cap-D2 Caper Capr car cav CBP Cbp20 CCHa1-R
Cchl CCT8 Cdc16 Cdk12 Cds ced-6 CenG1A cer CG10077 CG10098 CG10147 CG10165 CG10214 CG10237 CG10286 CG10338 CG10353 CG10375 CG10383 CG10413 CG10435 CG10467 CG10479 CG10527 CG10600
CG10602 CG10628 CG10747 CG10802 CG10804 CG10947 CG10984 CG1105 CG11089 CG11151 CG11170 CG11180 CG11247 CG11248 CG11263 CG11267 CG11309 CG11357 CG11444 CG11504 CG11710 CG11723 CG11857 CG11964 CG12025
CG12093 CG12096 CG12106 CG12194 CG12241 CG12299 CG12301 CG12316 CG12321 CG12379 CG12402 CG12607 CG12643 CG1275 CG12868 CG12935 CG13016 CG13018 CG13390 CG13392 CG13501 CG13605 CG13631 CG13671 CG13807
CG13887 CG13896 CG13901 CG13919 CG13921 CG13933 CG13994 CG14100 CG1416 CG14207 CG14352 CG14434 CG14561 CG14610 CG14636 CG14645 CG14650 CG14683 CG14762 CG14882 CG14965 CG14968 CG14971 CG15043 CG15111
CG15118 CG15120 CG15237 CG15387 CG15390 CG15525 CG15747 CG15771 CG15784 CG15891 CG15892 CG1607 CG1620 CG1635 CG17221 CG17260 CG17271 CG17294 CG17328 CG17385 CG17544 CG17574 CG17646 CG17726 CG1774
CG17778 CG1785 CG17896 CG1792 CG17977 CG17982 CG1812 CG18128 CG1827 CG18428 CG18476 CG18480 CG18549 CG18622 CG18659 CG18661 CG18766 CG18809 CG1888 CG1907 CG1943 CG1965 CG2004 CG2006 CG2017
CG2126 CG2186 CG2211 CG2246 CG2321 CG2519 CG2608 CG2614 CG2656 CG2698 CG2811 CG2816 CG2921 CG2924 CG2993 CG3009 CG30122 CG3032 CG30349 CG30373 CG30411 CG30457 CG3071 CG3085 CG31021
CG31038 CG3104 CG31145 CG31174 CG31224 CG31279 CG31368 CG31381 CG31431 CG31550 CG3163 CG31638 CG31643 CG3165 CG31650 CG31789 CG31808 CG31855 CG31886 CG31922 CG31957 CG32022 CG32085 CG32100 CG32115
CG32176 CG32196 CG32243 CG32318 CG32452 CG3253 CG32573 CG32590 CG32687 CG32767 CG32808 CG32813 CG32856 CG32982 CG33116 CG33169 CG33170 CG33229 CG33331 CG33332 CG3337 CG33465 CG3348 CG3358 CG33695
CG33792 CG33932 CG33995 CG34056 CG34126 CG34140 CG34195 CG3420 CG34213 CG34231 CG3437 CG34396 CG3552 CG3587 CG3609 CG3625 CG3698 CG3719 CG3744 CG3788 CG3792 CG3815 CG3857 CG3902 CG3919
CG4022 CG4042 CG4049 CG4101 CG4119 CG4199 CG42232 CG42260 CG42353 CG42360 CG42361 CG42379 CG42380 CG42381 CG42382 CG4239 CG42512 CG42524 CG42671 CG42724 CG42837 CG4294 CG4297 CG4313 CG43293
CG43295 CG43345 CG43346 CG4338 CG4360 CG43658 CG43736 CG44000 CG44001 CG44286 CG4440 CG4496 CG4497 CG45064 CG45065 CG45086 CG4558 CG4586 CG4593 CG4598 CG4619 CG46311 CG4645 CG4658 CG4707
CG4743 CG4766 CG4820 CG4829 CG4860 CG4911 CG4942 CG5001 CG5013 CG5068 CG5087 CG5096 CG5098 CG5114 CG5131 CG5180 CG5199 CG5254 CG5292 CG5335 CG5439 CG5500 CG5535 CG5554 CG5611
CG5757 CG5815 CG5846 CG5885 CG5916 CG5953 CG6051 CG6204 CG6225 CG6415 CG6511 CG6550 CG6565 CG6833 CG6927 CG6928 CG6962 CG6966 CG7006 CG7029 CG7071 CG7083 CG7099 CG7115 CG7130
CG7148 CG7182 CG7183 CG7208 CG7218 CG7246 CG7369 CG7379 CG7386 CG7394 CG7536 CG7601 CG7627 CG7632 CG7639 CG7656 CG7668 CG7694 CG7737 CG7739 CG7744 CG7789 CG7806 CG7810 CG7841
CG7849 CG7950 CG7988 CG7992 CG8004 CG8034 CG8036 CG8079 CG8097 CG8132 CG8188 CG8202 CG8298 CG8306 CG8320 CG8353 CG8360 CG8372 CG8389 CG8419 CG8490 CG8531 CG8578 CG8788 CG8841
CG8892 CG9004 CG9117 CG9119 CG9147 CG9215 CG9338 CG9471 CG9498 CG9641 CG9662 CG9727 CG9743 CG9776 CG9849 CG9921 CG9948 CG9992 chb Chchd2 Chd1 CheA56a CHES-1-like chif CHMP2B
chn Chro Cht11 CIA30 Ciao1 CIAPIN1 cindr CkIalpha ckn cm cmet CNBP cnc Cnep1r2 CngA cnir cnn cno Cnx99A conv Coq3 Coq4 coro Cow Cox17
COX5B COX6B COX8 Cp190 CR33222 crp CSN5 CstF64 csw Ctl2 CtsB cu Cyp6u1 Cyt-b5 D19A D19B da Dap160 Daxx Dci dco Deaf1 defl deltaCOP Df31
Dh31-R Dhps Dic1 didum DIP2 dl Dlc90F dlg1 dlp dnc Doa dod Dp Dp1 dpa DPCoAC Dph1 Dph4 Dpit47 Dpp10 dpr14 dpr20 Drat dsd Dsp1
DUBAI dup Dus2 Dus3 Dys Dysb E(z) E23 ebi ed eEF1alpha1 eEF1gamma eEF2 egl eIF1 eIF2A eIF2Bbeta eIF3c eIF4EHP eIF6 Eip75B elav elgi elm EloB
Elp5 Elp6 Elys EMC1 EMC4 EMC6 EMRE Enoph Ent2 Eogt Epg5 Ercc1 eRF1 ERR Etfb ey faf Faf2 FAM21 Fancm fax FBgn0001974 FBgn0026370 FBgn0028336 FBgn0032361
FBgn0033356 FBgn0035987 FBgn0036999 FBgn0037010 FBgn0037636 FBgn0050497 FBgn0051713 FBgn0053199 FBgn0086082 FBgn0259234 FBgn0259700 FBgn0259704 FBgn0259705 FBgn0259822 FBgn0260441 FBgn0264816 FBgn0265180 FBgn0265191 FBgn0266526 Fbw5 Fbxl4 Fem-1 Fer1HCH Fer2LCH Fhos
Fib Fibp Fkbp14 fkh fliI Flo2 fok for fray frc fs(1)h fsd Fsn Fur1 Galk Galphaq GAPcenA Gapdh2 garz GatA gb Gbs-70E gce GCS2beta Gdap2
Gga GIIIspla2 gish GlcAT-S GlcT Glo1 Gmd Gmppa goe Gorab Gpat4 Gpdh1 Gprk2 Grip71 Grip84 gro grsm Grx5 Gs2 GstE13 Hacl Hakai Hap40 HBS1 hdm
heix Helz Hem HemK2 HERC2 Herp Hex-A Hexo2 hid His2Av Hk Hmbs HmgZ Hmt4-20 Hmu HP1b Hpf1 Hph hpo hppy HPS1 Hr96 Hrb87F Hrd3 hrg
Hs2st Hsc70-4 Hsc70-5 Hsp26 Hsp27 Hsp83 HSPC300 htk Hydr1 IA-2 idc Ide Idh3b Idh3g ifc IFT52 IKKbeta IleRS imd Ing5 InR IntS11 IntS4 IntS6 IntS9
Ip259 Ip6k Irbp18 ITP jagn jar jigr1 JMJD6 Jwa Kah Kank Kap-alpha3 Karybeta3 Klc Kmn2 Kpc2 l(1)G0320 l(2)34Fd l(2)37Bb l(2)gd1 l(2)k09848 l(3)04053 l(3)05822 l(3)L1231 l(3)psg2
lace Lar larp Larp7 levy lig lin lin-52 Liprin-beta Lipt1 Lipt2 Lmpt lncRNA:CR31044 lncRNA:CR31840 lncRNA:CR32660 lncRNA:CR33218 lncRNA:CR42657 lncRNA:CR42794 lncRNA:CR42862 lncRNA:CR43126 lncRNA:CR43130 lncRNA:CR43144 lncRNA:CR43399 lncRNA:CR43626 lncRNA:CR43650
lncRNA:CR43963 lncRNA:CR44092 lncRNA:CR44149 lncRNA:CR44222 lncRNA:CR44331 lncRNA:CR44440 lncRNA:CR44498 lncRNA:CR44503 lncRNA:CR44619 lncRNA:CR44620 lncRNA:CR44761 lncRNA:CR44810 lncRNA:CR44867 lncRNA:CR44895 lncRNA:CR44966 lncRNA:CR45168 lncRNA:CR45212 lncRNA:CR45291 lncRNA:CR45321 lncRNA:CR45627 lncRNA:CR45643 lncRNA:CR45650 lncRNA:CR45668 lncRNA:CR46036 lncRNA:CR46085
loj Lon Lpin lute M1BP mAcon1 Mad MagR magu mal Mal-A5 Mapmodulin mars mask Mau2 mbc MBD-like Mcm2 mdy MED15 MED16 MED17 MED27 MED30 MED4
MED6 Meics Men-b Mer MESK2 MESR4 Mettl2 Mfe2 MFS10 MFS18 Mic26-27 MICAL-like milt mir-275 mir-282 mir-305 mir-4981 mir-8 Miro Mkk4 Mkp mlt Mnat9 Mob2 Moe
Mon1 moody Mppe mrj mrn mRpL23 mRpL24 mRpL4 mRpL41 mRpS10 mRpS2 mRpS23 mrt ms(3)K81 msk msn Msp300 Mtap Mtch mtd mthl5 Mtl mtm mTor mts
mtSSB Mur2B mus301 muskelin Muted mxc Mybbp1A myo MYPT-75D Naa80 Nacalpha NAT1 Naus nbs NC2alpha Nct ND-42 ND-51 ND-ASHI ND-B17 ND-MWFE Ndf Neb-cGP nebu nej
Nelf-A Nepl19 Nepl20 Nepl8 Nf-YA Nhe3 ninaG NK7.1 nkd nod Nopp140 nord Npc2b nrv1 Nrx-1 Ns2 Nuak Nubp2 numb Nup37 Nup58 Nup98-96 Nxf3 nxf4 Oatp30B
or Or88a Or9a orb Orct org-1 OtopLa out oxt P58IPK P5CDh1 P5cr pad PAN3 papi PAPLA1 par-6 Patsas Pbp95 pck Pde6 pdgy Pdp pds5 Pdss2
peng Pex11ab Pex13 Pfrx Pgant3 Pgi Pgk Pgm1 Pgm2a PGRP-LB ph-d ph-p PHDP Phf5a phr6-4 Phs Pi3K21B pico Piezo PIG-A PIG-F PIG-L PIG-M PIG-Q pigs
pins Pis pkaap Plap Pld3 PlexA PlexB pll PNPase pod1 PolD2 Polr1D Polr2B Polr2F Polr2H pont Pop2 POSH prage pre-mod(mdg4)-AB pre-mod(mdg4)-AD pre-mod(mdg4)-AE pre-mod(mdg4)-C pre-mod(mdg4)-E pre-mod(mdg4)-U
pre-mod(mdg4)-V pre-mod(mdg4)-W pre-mod(mdg4)-X pre-mod(mdg4)-Y prtp Prx6a Psf1 psidin psq pths Ptpa Ptpmeg Ptpmeg2 PTPMT1 pug puml px Pyroxd1 pyx r2d2 Rab18 Rab30 Rab39 Rab3GAP1 RabGGTa
RabGGTb Rack1 Ranbp21 RanGAP Rap1 RapGAP1 Ras85D RasGAP1 Rb97D Rbbp5 Rbf2 Rbpn-5 Rbsn-5 Rcd4 rdgBbeta rdgC Rdh1 rdx RecQ5 ReepA Reg-5 Regnase-1 Reph Reps Rev1
Rgl rgn rho-7 RhoBTB RhoGAP16F RhoGAP19D RhoGAP71E RhoGAP93B RhoGDI RhoGEF2 RhoGEF4 Ric Rint1 Ripalpha Rlb1 Rlip Rme-8 Rnp4F RnrS Root row RPA1 RpL13A RpL17 RpL18A
RpL22 RpL23A RpL24 RpL26 RpL28 RpL34b RpL35 RpL36 RpL4 RpL7 RpL8 RpLP0 RpLP0-like Rpn3 Rpp14a Rpp20 RpS10b RpS15Aa RpS16 RpS20 RpS21 RpS25 RpS26 RpS27 RpS27A
RpS28b RpS3A RpS5a RpS6 Rrp6 Rs1 Rsbp15 Rtca Rtel1 Rtnl1 rumi rut Sac1 SAK Sans Sarm sau Sbat sbb Sc2 SCCRO SCCRO3 schlank Sdb SdhA
sdk sds22 sea Sec61alpha Seipin SelG Sema1a Sema5c senju Serinc SerRS Sesn Setd3 Setx SF2 Sf3b6 sff Sfmbt Sfp26Ad sgll Shc shep shot sick SIDL
simj Sin1 Sirt2 Sirt4 Sirt6 Sk2 skd SkpA SLC5A11 sle slgA SLIRP1 SLIRP2 sloth1 sloth2 slv sm SMC2 SMC6 smg Smg5 Smyd3 Snap29 Snapin snoRNA:229
snoRNA:Me18S-A469 snoRNA:Me28S-A1666a snoRNA:Me28S-A3407a snoRNA:Me28S-A774a snoRNA:Me28S-A774b snoRNA:Me28S-G2173 snoRNA:Me28S-G3081a snoRNA:Me28S-G3255a snoRNA:Me28S-U2134a snoRNA:Me28S-U2134b snoRNA:Or-aca2 snoRNA:Or-aca5 snoRNA:Or-CD11a snoRNA:Or-CD11b snoRNA:Or-CD11c snoRNA:Psi18S-1295 snoRNA:Psi18S-1347a snoRNA:Psi28S-1175a snoRNA:Psi28S-1232 snoRNA:Psi28S-2562 snoRNA:Psi28S-2949 Snx21 Socs16D Sodh2 sofe
sol Son sp3 spas Spase22-23 Spc25 Spec2 spi spidey spn-A spn-B Spn88Eb spoon Spred spri Spt6 Sptr Sptz Sqor Src64B Srg3 Srp14 SrpRbeta Srrm1 Sry-delta
Ssl1 ssp2 SsRbeta stc step sti Stt3A stwl Su(H) Su(P) Sugb Sumo Sur-8 sut1 Svil svr sw swa Syx16 Syx4 TAF1C-like Taf4 Taf7 Tak1 tamo
Tango2 tank Tbcd Tcs5 tefu temp Tfb1 TfIIA-L TfIIA-S TfIIB Tgi THG ThrRS Tmem18 Tnpo Tnpo-SR Tob Toll-7 Tom7 Top1 Top3beta tou TppII Tpst Traf6
tral TRAM Treh trem trio Trmt6 tRNA:Asp-GTC-1-4 tRNA:His-GTG-1-2 tRNA:His-GTG-1-3 tRNA:Leu-TAA-2-1 tRNA:Thr-AGT-1-4 tRNA:Trp-CCA-2-2 tRNA:Tyr-GTA-1-7 tRNA:Tyr-GTA-1-8 Trp1 Trpm Try29F Tsp3A Tsp42Eg Tsp42El Tsp42Eq Tsp42Er tsu Ttc1 Ttc19
tth TTLL12 tty Tusp twin tzn U2af50 Uba2 Ubc6 UbcE2M Ubi-p63E Ufc1 Ufsp1 Ugalt Uhg1 Uhg4 Uhg8 unc-5 Unr usp Usp12-46 Vha100-2 Vha13 Vha16-1 Vha16-5
Vha68-1 VhaM9.7-b Vinc Vps33B Vps36 Vps50 wac wdb Wdr24 Wdr37 wgn wmd wrd wtrw wuho X11L Xbp1 Xe7 yem yki Ykt6 Z600 zf30C Zfrp8 Zif
Zn72D
